MP_ABNORMAL_CERAMIDE_LEVEL
Mus musculus, MSigDB 2026.2.Mm, Mammalian Phenotype Ontology

any anomaly in the concentration of the subclass of sphingoid base derivatives with an amide-linked fatty acid, where the fatty acids are typically saturated or monounsaturated with chain lengths from 14 to 26 carbon atoms

Exact source: MP:0012232

Members (34):
Abhd5, Acer1, Acer3, Asah1, Bbs2, Cerk, Cers4, Cers6, Ces2a, Creld2, Cyp4f39, Degs1, Degs2, Elovl1, Gk5, Hgsnat, Hprt1, Mfsd2b, Nipal4, Npc1, Ormdl3, Pklr, Plin5, Pnpla1, Samd8,
Sgms1, Sgms2, Sgpp1, Sgpp2, Slc25a48, Slc9a6, Smpd1, Tecr, Zfp750
